Amyloid-beta Formation (GO:0034205)
Homo sapiens, Enrichr library GO Biological Process 2026

Set type: genes annotated to a Gene Ontology biological process
Resource: http://www.geneontology.org/

Genes (9):
ABCA7, APH1A, APH1B, APOA1, BACE1, NCSTN, PSEN1, PSEN2, PSENEN
